PMC5055212 F6
Homo sapiens, Enrichr library PFOCR Pathways 2023

Study: PMC5055212
Set type: genes read from a pathway figure of a published paper
Resource: https://pfocr.wikipathways.org/

Genes (10):
LEF1, FZD6, RALA, MAX, MMP2, AKT3, LAMB2, MMP1A, MMP1, SKP2
